Relations of Homo sapiens NBPF3 in MSigDB transcription factor motif sets, through Pathway Commons

NBPF3 has its expression controlled by NRF1; TCF3; TFDP1.